GO term: regulation of mitochondrial translational elongation
Species: Saccharomyces cerevisiae S288C
Database: Gene Ontology annotations
Description: Any process that modulates the frequency, rate or extent of mitochondrial translational elongation.
Identifier: GO:1905082
Synonyms: regulation of mitochondrial translation elongation
Parent terms: is a regulation of translational elongation
Regulates: regulates mitochondrial translational elongation
Aspect: biological process
Evidence codes: IMP mutant phenotype

Genes annotated directly (1):
- IRC3 (double-stranded DNA-dependent ATPase): acts upstream of or within, IMP PMID:34398681
